Gene set: mitochondrial outer membrane permeabilization
Species: Homo sapiens
Database: Harmonizome dataset GO Biological Process Annotations
Description: The process by which the mitochondrial outer membrane becomes permeable to the passing of proteins and other molecules from the intermembrane space to the cytosol as part of the apoptotic signaling pathway. (Gene Ontology, GO_0097345)
Link: http://amigo.geneontology.org/amigo/term/GO:0097345
Set type: biological process
Association: gene-biological process associations from curated gene annotations
Measurement: association by literature curation

Genes (8):
RHOT1, BLOC1S2, RHOT2, BID, RTL10, EYA2, BNIP3, BNIP3L
